NR2F2 (Homo sapiens): relations recorded in curated interaction databases

NR2F2 interacts with ADGRB1 (BioGRID) [PMID 33961781]; AIFM1 (IntAct/BioGRID) [PMID 28514442]; AIM2 (IntAct/BioGRID) [PMID 25665578]; AKT1 (IntAct/BioGRID) [PMID 28514442, 33961781]; AKT2 (IntAct/BioGRID) [PMID 28514442, 33961781]; APLNR (IntAct/BioGRID) [PMID 28514442, 33961781]; AVPR2 (BioGRID) [PMID 33961781]; B3GNT8 (BioGRID) [PMID 33961781]; BAG2 (BioGRID) [PMID 33961781]; BCL11A (BioGRID/HPRD) [PMID 10744719, 23975195]; BCL11B (HPRD) [PMID 10744719]; BIK (IntAct/BioGRID) [PMID 21988832]; BRCA1 (IntAct) [PMID 29656893]; BRD4 (BioGRID) [PMID 32416067]; C19orf38 (BioGRID) [PMID 33961781]; C5AR2 (IntAct/BioGRID) [PMID 28514442, 33961781]; C9orf78 (BioGRID) [PMID 35241646]; CCL22 (IntAct) [PMID 33179750]; CCL24 (IntAct) [PMID 33179750]; CCL3L1 (IntAct) [PMID 33179750]; CCL3L3 (IntAct) [PMID 33179750]; CD3D (BioGRID) [PMID 33961781]; CD70 (IntAct/BioGRID) [PMID 28514442, 33961781]; CD79A (BioGRID) [PMID 33961781]; CD80 (BioGRID) [PMID 33961781].
NR2F2 interacts with CFTR (IntAct) [PMID 36012204]; CIC (BioGRID) [PMID 29844126]; CLEC4A (BioGRID) [PMID 33961781]; CLSTN1 (BioGRID) [PMID 33961781]; CMKLR1 (BioGRID) [PMID 33961781]; CMTM8 (BioGRID) [PMID 33961781]; CSF2 (IntAct) [PMID 33179750]; CUL3 (BioGRID) [PMID 35563538]; CX3CL1 (BioGRID) [PMID 33961781]; CXCR4 (BioGRID) [PMID 33961781]; DDRGK1 (BioGRID) [PMID 32807901]; DOT1L (BioGRID) [PMID 35850772]; EP300 (HPRD) [PMID 9826778]; EPHA1 (BioGRID) [PMID 33961781]; ERGIC3 (IntAct/BioGRID) [PMID 26186194, 28514442, 33961781]; ESR1 (BioGRID) [PMID 23403292]; ESR2 (BioGRID) [PMID 29509190]; FANCD2 (BioGRID) [PMID 31633027]; FCGR3B (IntAct/BioGRID) [PMID 26186194, 28514442, 33961781]; FMO2 (BioGRID) [PMID 22242598]; FOXA1 (BioGRID) [PMID 27926873]; FXYD3 (BioGRID) [PMID 33961781]; GATA2 (IntAct/DIP) [PMID 18250317]; GC (IntAct/BioGRID) [PMID 28514442, 33961781]; GCGR (BioGRID) [PMID 33961781].
NR2F2 interacts with GLMP (IntAct/BioGRID) [PMID 28514442, 33961781]; GPC3 (BioGRID) [PMID 33961781]; GPR17 (BioGRID) [PMID 33961781]; GPR182 (BioGRID) [PMID 33961781]; GYPA (BioGRID) [PMID 33961781]; HDAC1 (BioGRID/HPRD) [PMID 10704340]; HERC5 (BioGRID) [PMID 34147029]; HIPK3 (IntAct/BioGRID/HPRD) [PMID 15231748]; HLA-DQA1 (BioGRID) [PMID 26186194]; HLA-DQB1 (BioGRID) [PMID 33961781]; HLA-DRA (BioGRID) [PMID 33961781]; HYCC1 (IntAct/BioGRID) [PMID 28514442]; IFNA16 (IntAct) [PMID 33179750]; IFNA17 (IntAct) [PMID 33179750]; IFNA5 (IntAct) [PMID 33179750]; IFNA8 (IntAct) [PMID 33179750]; IL17A (IntAct) [PMID 33179750]; IL20 (IntAct) [PMID 33179750]; IL25 (IntAct) [PMID 33179750]; IL3 (IntAct) [PMID 33179750]; IL31 (IntAct) [PMID 33179750]; IL33 (IntAct) [PMID 33179750]; IL37 (IntAct) [PMID 33179750]; IMMP1L (IntAct/BioGRID) [PMID 31617661]; IMMP2L (IntAct/BioGRID) [PMID 31617661].
NR2F2 interacts with KIR2DS5 (BioGRID) [PMID 33961781]; KLRC4 (BioGRID) [PMID 33961781]; LAMP2 (IntAct/BioGRID) [PMID 28514442, 33961781]; LCP1 (BioGRID) [PMID 35831314]; LRRC25 (BioGRID) [PMID 33961781]; LYPD3 (IntAct/BioGRID) [PMID 26186194, 28514442, 33961781]; MADD (BioGRID) [PMID 33961781]; MAGEA8 (BioGRID) [PMID 33961781]; MEN1 (BioGRID) [PMID 35850772]; MGARP (BioGRID) [PMID 33961781]; MICB (BioGRID) [PMID 33961781]; MKI67 (IntAct/BioGRID) [PMID 26949251]; MPPED1 (IntAct/BioGRID) [PMID 26186194, 28514442, 33961781]; MYOD1 (BioGRID/HPRD) [PMID 9826778]; NCOR2 (HPRD) [PMID 16219912]; NR2C2 (BioGRID) [PMID 31633027]; NR2F6 (BIND/IntAct/BioGRID/HPRD) [PMID 10318855, 15604093, 28514442, 33961781]; NR3C1 (BioGRID/HPRD) [PMID 14739255]; NRP1 (BioGRID) [PMID 34709727]; NSD1 (BioGRID) [PMID 23975195]; NT5E (IntAct/BioGRID) [PMID 26186194, 28514442, 33961781]; NUP50 (BioGRID) [PMID 35831314]; P2RY10 (BioGRID) [PMID 33961781]; PACC1 (IntAct/BioGRID) [PMID 28514442, 33961781]; PARP1 (BioGRID) [PMID 35271311].
NR2F2 interacts with PDPK1 (BioGRID) [PMID 35831314]; PHB2 (BioGRID) [PMID 15140878]; PIAS1 (HPRD) [PMID 15666827]; PLAUR (BioGRID) [PMID 26186194, 33961781]; POGLUT1 (BioGRID) [PMID 35831314]; POU5F1 (BioGRID) [PMID 21151097]; PTGIR (IntAct/BioGRID) [PMID 28514442, 33961781]; PTH2R (BioGRID) [PMID 33961781]; PVR (BioGRID) [PMID 33961781]; PYHIN1 (IntAct/BioGRID) [PMID 25665578]; RAMP2 (BioGRID) [PMID 33961781]; RBPJ (IntAct/BioGRID) [PMID 25609649]; RNF13 (IntAct/BioGRID) [PMID 26186194, 28514442, 33961781]; RNF149 (BioGRID) [PMID 33961781]; RPGR (IntAct/BioGRID) [PMID 28514442, 33961781]; RTN2 (BioGRID) [PMID 33961781]; SALL2 (IntAct/BioGRID) [PMID 28514442, 33961781]; SCN2B (BioGRID) [PMID 26186194, 33961781]; SETD7 (BioGRID) [PMID 21988832]; SHPK (IntAct/BioGRID) [PMID 28514442, 33961781]; SLAMF1 (BioGRID) [PMID 26186194, 33961781]; SLC15A1 (IntAct/BioGRID) [PMID 28514442, 33961781]; SLC18A1 (IntAct/BioGRID) [PMID 28514442, 33961781]; SLC18A2 (BioGRID) [PMID 33961781]; SLC22A2 (BioGRID) [PMID 33961781].
NR2F2 interacts with SLC2A12 (IntAct/BioGRID) [PMID 28514442, 33961781]; SLC37A3 (IntAct/BioGRID) [PMID 28514442, 33961781]; SLC39A9 (IntAct/BioGRID) [PMID 28514442, 33961781]; SLCO4C1 (BioGRID) [PMID 33961781]; SMAD4 (IntAct/DIP) [PMID 23201680]; SMARCAD1 (BioGRID) [PMID 21549307]; SNW1 (IntAct) [PMID 20467437]; SPPL2B (IntAct/BioGRID) [PMID 28514442, 33961781]; SQSTM1 (HPRD) [PMID 8910285]; ST8SIA4 (BioGRID) [PMID 33961781]; SV2A (BioGRID) [PMID 33961781]; TEAD2 (IntAct/BioGRID) [PMID 25609649]; TENT5A (IntAct/BioGRID/HPRD) [PMID 15231748]; TFAP4 (BioGRID) [PMID 19505873]; TM2D3 (IntAct/BioGRID) [PMID 26186194, 28514442]; TMEM106A (BioGRID) [PMID 33961781]; TMPRSS5 (BioGRID) [PMID 33961781]; TNF (BioGRID) [PMID 33961781]; TNFRSF10C (BioGRID) [PMID 33961781]; TNFSF14 (IntAct) [PMID 33179750]; TOP3B (BioGRID) [PMID 35748872]; TOR1AIP2 (BioGRID) [PMID 33961781]; TREM1 (BioGRID) [PMID 33961781]; TRIM24 (HPRD) [PMID 9115274]; TRIM25 (BioGRID) [PMID 29117863].
NR2F2 interacts with TRIP4 (IntAct/BioGRID) [PMID 20211142]; UHRF2 (BioGRID) [PMID 27114453]; VASN (BioGRID) [PMID 33961781]; VIPR2 (IntAct/BioGRID) [PMID 28514442, 33961781]; WNT16 (IntAct/BioGRID) [PMID 28514442, 33961781]; XCL1 (IntAct) [PMID 33179750]; XCL2 (IntAct) [PMID 33179750].
NR2F2 is in a complex with MEF2A (CORUM) [PMID 26748576].